# PD179975

Organism: Homo sapiens
Source: Probes & Drugs

Targets (5):
- ADRA1A (adrenoceptor alpha 1A): biochemical pActivity 6.7
- ADRA1B (adrenoceptor alpha 1B): biochemical pActivity 6.7
- ADRA1D (adrenoceptor alpha 1D): biochemical pActivity 6.7
- GRIN1 (glutamate ionotropic receptor NMDA type subunit 1): biochemical pActivity 8.04; cellular pActivity 8.49
- GRIN2B (glutamate ionotropic receptor NMDA type subunit 2B): biochemical pActivity 8.04; cellular pActivity 8.49
